# PMC4636226-pone.0141171.s004.xls-Genes Down mRNA-Unnamed 1

Organism: Homo sapiens
Source: Enrichr library Rummagene signatures
Set type: gene sets mined from supplementary tables of open-access papers
Resource: https://rummagene.com/

Labelled down (396):
CORO7, RABGGTA, LMBR1L, TUT4, MED17, FAM76B, DHX38, GSPT1, TPCN1, RNF125, PLCD1, SRSF7, DIS3L2, RGS1, DCTN4, TFIP11, CLASRP, NR4A2, CCR7, DUSP5, CSNK1D, ATP13A1, RGS2, EIF2AK3, RAB8B,
HIF1A, ANAPC2, PDE4D, LRRC37A3, NAXD, VIRMA, SGTB, DBF4, TUBGCP6, ZFP36, SCAF8, FOSL2, CARMIL2, SPTY2D1, LRRC37A, CCNL1, SLC5A6, NFKB2, ETF1, SUN1, USP3, LRRC37B, MED13L, CTC1, SBNO2,
FANCA, CCNL2, ZMIZ2, PRRC2C, SFI1, HSPA13, METTL16, PWP2, USP36, CRYBG1, ADPRS, YJU2B, ZNF274, ARID5A, PIK3IP1, ATP2B1, OGT, RRN3, CD28, SLC8B1, PRPF38B, FHIP2B, RAB11FIP4, CDK12, CEMIP2,
PLCG1, SGSM2, RBBP6, TRABD, FASN, GADD45A, ARHGEF7, RBM25, REXO1, RB1CC1, HNRNPH1, CRNKL1, TNFAIP3, DDX56, IFRD1, RNMT, FAM193B, SAFB2, PIK3CD, CNOT6L, TOE1, HLA-DQB2, CNTRL, NFKBIZ, HSPA9,
KDM6B, GABARAPL1, MIDN, DMTF1, ICOS, SRRM2, JMJD6, TRAPPC14, SFPQ, PTGER4, EIF2B5, TIMM10B, PDP1, ATG4D, RORA, PIK3R1, THAP7, MEPCE, WDR74, DGKD, CIRSR, SMAD7, SLA, PPP1CB, NDST2,
METRNL, CELF1, SLC2A3, TENT5C, CDK16, SF1, DUS3L, LFNG, ARFGAP1, PPAN, KANSL2, NIPBL, ANKRD12, UHRF2, AFF4, SETD1B, SYAP1, KMT2E, PLK3, PER1, SRSF6, ZBTB18, PDE4B, FNBP4, LRIG1,
MAP2K7, TNFRSF10D, MUTYH, DCAF8, MTFP1, DDX6, ARHGEF18, PAG1, CDK11A, SRSF11, EDC4, ATG9A, RERE, MAFK, ATXN1L, SMAD4, BACH2, FOXP1, KHNYN, PGRMC2, KLF16, ZBTB17, NR1H2, LEPROTL1, MEF2D,
COG3, USP20, ZSCAN25, FCER1A, SPEN, IKZF5, FRYL, SREBF1, RNF166, SOCS1, RAB30, NFE2L2, GABARAPL3, NFRKB, SIK1, BRD1, ZNF3, TUBA4A, RSRC2, PAN3, NBEAL2, ABCF3, LRRC37A2, SART3, MTMR6,
PPAN-P2RY11, IREB2, POLR3E, TAMALIN, ARID4B, NOL11, HIP1R, IQSEC1, HBP1, TCP11L2, CD83, SPPL2B, S1PR1, HECTD1, LYPD3, PIM3, AP1G1, NLRP1, IRF2BP2, JUN, OGA, GPR132, GPR18, TMEM259, CCR4,
AHCTF1, CREM, DHRS3, MXI1, SRRM1, PIP4P1, SAMSN1, ZFYVE27, TBC1D10A, FZR1, SIN3B, CXCR3, CSRNP1, RBM38, VPS37B, DPH1, SLC12A6, AKAP8, ABCG1, GPR183, CHERP, NR4A1, PRPF39, THRAP3, NEMF,
PILRB, GET4, ZNF276, IP6K1, PTP4A1, GIGYF2, SERINC5, SREK1, ABCA7, LIMK2, PPP1R16B, SELENOK, CRY2, JOSD1, NAA16, ZNF395, CDKN1A, SC5D, BCL9L, TRAF1, DHX36, ZBTB7A, ZC3H12A, TGIF1, PLA2G6,
IFNGR1, FAM177A1, ERCC5, WHAMM, ZSCAN18, XAB2, FRAT1, WDR33, TMEM63A, TNIK, SLC7A5, USP11, ARRDC2, PHF3, TIPARP, UPF1, RBM5, ABHD17B, SEC14L2, NUP153, HLA-DQB1, YPEL5, TNFRSF10A, TNFRSF25, QRICH1,
G3BP2, PASK, EZR, DCTN6, PHRF1, GPCPD1, KMT2D, CD5, PRP4K, BMAL1, MAPK8IP3, DHX8, PLEKHA2, THRA, RGCC, NECAP1, NLRC5, CLK4, TNFRSF10B, DYNLT1, EIF5, SELENOO, TRMU, RANBP2, PIK3CA,
KLHL24, CHD1, PGGHG, ANKRD13D, MYO15B, SLC2A14, SRSF2, FBXO34, RFC1, TNFRSF10C, PHF12, RAB21, SLC16A3, NXF1, RHOT2, USF1, GTF3C1, COG1, EML4, PFKFB3, RELA, RNF44, HDAC10, DGKA, SUPV3L1,
SDCBP, WDR48, CCNT1, IRS2, GMEB2, RASGRP2, ATXN7, PKD1, SLC20A1, FURIN, EIF1B, GADD45B, TNRC18, ZC3H12D, FBXL3, OSER1, TP53BP2, CHD2, CLK1, MIDEAS, CREBBP, ACIN1, KDM3A, MAN2C1, ATG16L1,
FTH1, MAU2, RRN3P2, ARIH1, FOXK1, TGIF2, FBXO33, CDK11B, COQ8A, KDM2A, LUC7L, PNPLA8, JMJD1C, PRDM2, JUND, SFXN1, BCL3, IL11RA, RBM39, PTCD3, KDM3B

Study: PMC4636226
